microRNA set: P02758 Ornithine degradation
Species: Mus musculus
Database: miEAA, miRWalk Pathways mature

microRNAs (8):
- mmu-miR-30e-5p
- mmu-miR-27a-3p
- mmu-miR-297a-5p
- mmu-miR-362-5p
- mmu-miR-340-5p
- mmu-miR-181a-5p
- mmu-miR-7b-5p
- mmu-miR-378a-3p
